Organism: Homo sapiens
Source: miEAA, miRBase Seed family mature

microRNAs (1):
hsa-miR-4251

microRNA set: CUGAGAA
